GOBP_REGULATION_OF_HYPERSENSITIVITY
Homo sapiens, MSigDB 2026.2.Hs, GO biological process

regulation of hypersensitivity

Exact source: GO:0002883

Members (6):
CCR7, FUT7, HLA-E, FCGR2B, ZP3, BTK
